Organism: Mus musculus (genes given as human orthologs)
Source: Harmonizome dataset ChEA Transcription Factor Binding Site Profiles
Set type: transcription factor binding site profile
Association: gene-transcription factor binding site profile associations from low-throughput or high-throughput transcription factor functional studies
Measurement: association by data aggregation

Genes (1224):
MYBL2, SMAD7, MAP4K4, HPD, SLC27A4, GARIN5A, NMNAT2, ST6GALNAC3, OCM, RBPMS, SEMA6D, UBE2G2, TMEM132C, SGK1, PDGFC, FZD10, GNAT1, L3MBTL4, HIC2, MSRB2, LAT, HEATR5A, PAM, SMARCA4, SRGAP2,
TCL1A, PNPT1, TNFRSF8, SLC25A37, OR5A1, TOP2A, HSD17B3, UTP6, RALB, STAG1, CNTFR, NKX2-1, RBSN, ONECUT1, CENPV, ZNF219, OGT, FKBP8, ZBTB24, PIPOX, CADM1, PHF10, LRIG3, ITPR1, CDA,
CELA3B, CSGALNACT1, NMUR1, POU6F2, CRIPTO, MKRN1, CRTAC1, TIMM29, EEF2, TNFRSF1B, AGO1, PSORS1C2, CRTC2, KIF3B, ASXL1, TP53, FBXL17, HSPB8, CTIF, PPP2CB, CDIN1, TMEM131, NPHS1, HSPG2, RALGPS2,
PGR, DGCR8, ADRB3, COMMD3, AGER, ATP1B2, FGF19, MRPL58, DERL3, POLR3B, EBF1, BNIP2, MON1B, ANKMY1, TTF1, POLR2M, ATOH8, MTMR2, SLC37A3, METTL27, ZFP41, HCST, SKAP2, SOX15, HACD2,
TOP1, ZFYVE27, SLC35F5, IPMK, PACRG, FGF3, RRAGD, GYPA, LIFR, KLF13, FBRSL1, KREMEN1, MAP7, UPP1, TRIP12, DHCR7, CLOCK, RPE, SULF2, GJA1, GRIK3, LRFN5, TMEM17, ITGA7, ZNF385B,
GAL, ZNF428, MYO10, C9orf50, AUTS2, MPPED2, DLGAP3, MTMR9, NTM, SNAI1, CDH3, URM1, PDE4D, MTTP, LDLRAP1, TRIM24, RELL1, EPHA4, HS6ST1, FCGR2A, KDM4C, TSR2, EPS15L1, ESYT1, PIK3CD,
GPT, GID8, IGFBP3, SALL2, PIK3R1, OXR1, NPHP3, NTMT1, M1AP, TSSK4, SLC22A12, MCL1, THSD1, SHARPIN, ANKRD13A, TRH, FBXO25, RLN1, STIMATE-MUSTN1, SERP1, MYO3B, TOX, DNAH8, SLC27A1, PRCC,
ITGB7, LY6G6D, CRLF1, EXT1, GPIHBP1, ITFG2, KDM3A, MYCN, SULF1, AFG3L1P, HSP90AA1, DMC1, MSTO1, NOP14, RBMS3, MAP4K1, EOMES, CAPZB, MSANTD3, PTPRJ, BACE1, MMP16, DKK1, ARHGEF10L, IGFBPL1,
MAPK15, SMARCAD1, ELOVL6, SCYL3, ELL, LRFN1, ADSS2, SST, TJP2, CTU2, EPB41L5, TERF2IP, ECHS1, TCP11, EPN3, LAMC2, RAD50, RPS19BP1, CTSF, TDRP, FGF17, JPH2, FGF5, ABCA7, VWA7,
NFATC2IP, TFRC, DENND2A, MKNK1, VPS28, CCS, DDAH2, TBXT, SLC35B4, ETV5, TEAD1, EMC9, LRTM2, CDT1, AGPS, SETD1A, ICOSLG, TNR, ZFPM2, IL1RAP, SARS1, E2F5, SDF2, HSD3B7, PPP2R2D,
IKBKE, APRT, DHCR24, TCEA3, BLOC1S1, LPP, FAM219A, WWP2, SLC16A9, ARID5B, CDH1, ALOX5AP, SIPA1L1, TTC14, DLL1, PIAS4, ANKRD6, MAGI1, TMEM51, BUB1, RBKS, FTL, NRXN1, CNOT2, UBE4B,
SUMF1, GTPBP3, EN1, ZMYND8, RNF220, PPP1R16A, KCNK12, ASS1, RBM14, GLIS3, RCOR2, DNAI1, AKAP12, WDFY3, PSME1, MSH2, RPL36, KCTD2, SSR2, HGH1, SDSL, TSACC, RYBP, PPFIA2, PPARGC1A,
SPC24, PAWR, MEGF11, TXNRD2, CCDC77, GRHPR, MS4A10, C9orf85, SLC61A1, MYG1, SPOCK2, FASN, TBX1, SESN2, CPXM2, GADD45G, LCORL, NOPCHAP1, IL13, RB1, CCDC198, LRRN2, NEK3, CORIN, FKBP2,
SLC10A7, KLF6, VTI1A, ZMAT4, IRAK3, SCN3B, IGF2BP2, FITM1, SLC23A2, ZDHHC8, PPIP5K1, EIF4EBP1, GSX2, G6PC3, LHX5, MAP2K5, HLA-E, MNAT1, TTLL6, ACOXL, HNF4G, GTF2A1, MGAT3, APLP1, PIRT,
MAPKAP1, SLC2A3, TESMIN, DUS1L, SPIB, MARK3, PDYN, TNFSF13, ELAPOR1, METTL18, ATP2B2, TCF19, BAG6, MARK2, MIOX, GIMAP3P, ZFYVE21, LST1, RAPGEF1, GPR107, HDGF, SNX11, CDC37L1, LSM2, CXCR3,
GMEB1, TOR1B, DPM2, LRRC2, GPX4, RLIM, MVB12A, HSD3B1, USP7, STX11, FHIP1B, SLC26A5, EPHX2, SUZ12, VEGFB, PRKCI, ENC1, SERBP1, PPHLN1, BLCAP, SLC1A7, TMEM176B, OSBPL9, CFH, SLC19A3,
MANBA, DNAJC13, STPG1, VAV2, MUSTN1, SAP18, ABHD17B, MED18, EIF4EBP2, SHROOM3, PPP2R5C, EXOSC4, ESRRB, SUV39H2, ADAP2, CAVIN2, QTMAN, RARA, HOXB5, FAT1, STRBP, DCP1A, FGD2, CHST3, KIRREL3,
SLC33A2, RFX4, CTNNA2, CTNNAL1, FREM2, ADIPOR2, LARP7, TIAM1, GNAQ, FGF4, TMEM101, DBNDD1, GBP2, CDX2, THPO, EIF4E2, TNFAIP6, SPAG6, LSAMP, TMEM176A, SOX11, SMARCB1, SORCS1, CBFA2T2, EPHB1,
TFCP2L1, ABCA4, MITF, TP53BP1, PDLIM5, ARHGEF2, CKB, AIF1, DNMT3A, SCAF11, ALPL, PLAUR, ARMH3, KAT2B, SYK, EMC10, GABRB2, CCT8L2, EGFL6, TRIP6, PDCL2, MID1, PSME4, AEBP2, HVCN1,
UBE2L3, DUSP28, ENOX1, LATS2, RPAP1, TMEM63A, PCDHA11, RTP2, PADI1, LPAR6, NMUR2, TSPAN11, ARHGAP32, ANKS1A, GDF5, SPMIP3, SOX2, SLC25A36, ERN1, VRK1, ETV1, ADAM12, CNPY1, TENM4, PALD1,
FZD5, KIAA1217, URI1, TMBIM4, SLIT1, ASB18, AKAP19, CIB1, POLR2A, INSC, CHD1, SIX1, PRXL2A, RHBDD2, RUNX1T1, LTB, BAG5, CDK5RAP1, MORC1, GABBR1, MYO18A, TNPO3, BMPR1B, ZFHX3, REEP1,
AFF1, CHRD, OTX2, RTF2, TNFRSF19, RDH10, RAP1GAP, ENO1, PPFIBP2, APPL1, HK2, PLXNA4, RIT2, RAB2B, MSI2, PCK2, GPANK1, GNB1L, MAF1, HDAC5, AHR, NDUFS4, PAXIP1, SEMA3B, NFIB,
HES1, RFNG, PPP6R2, ARHGEF18, POLD1, SKA1, SLX4IP, LTA, HERC4, MYCBPAP, NXNL1, NOL4L, VARS2, IRX2, GSTT2, SYT11, TRUB2, TOB1, ITIH3, TMCO1, SAMTOR, PYCR3, TLE1, ADAM19, TDH,
HINT1, SEZ6, KPNA4, TAL2, PPP1CC, MRPL39, HLA-A, WDR27, LAMTOR2, MVK, SYTL3, CLCN2, HS2ST1, CELSR2, XRCC1, CLDN3, HOXB4, MPDU1, SEPTIN11, FXR2, SHBG, ZNF521, DNMT3L, SLC38A3, SEC61G,
GPC1, SLC9A9, ERBB3, NHLH2, PTGES, BMI1, BAK1, DOCK6, BST1, CYC1, LRBA, PAK1, CCNH, TAF12, CLASP1, CHL1, DNAJC4, GMFG, XPO7, PSMD12, SAT1, VWC2, DPH7, SLC45A1, PARD3,
ZFTRAF1, NFIX, QKI, LZIC, LYZL1, DLGAP4, SPNS1, MYF6, TBL1X, DLGAP1, RPE65, ZFP82, RIOK1, RARG, OSER1, TBC1D8, TOX4, POLR1F, NUDT22, KAT7, ADPRM, CALY, ATP6V1C1, LTO1, ADAMTS2,
CACHD1, PRKG1, NKX6-1, YJU2, FBXO9, PML, RHPN2, POU6F1, DDIT4, GATA3, ZNF707, ANAPC16, RIMKLB, ADGRB1, TMEM126B, FRMD4B, PSMC2, ZMIZ1, GJC1, PJA1, IGSF3, JAM2, HEXB, MYB, TCF7,
JAG1, TAF3, LRIG1, GRB7, RANBP17, LOC100130301, IL6ST, CD96, FOXH1, MEIG1, NCAM1, SEMA4B, CSMD1, GPATCH1, BRMS1L, HOXB6, MTRES1, FBXO36, DAPK3, SLC12A9, SLC7A3, AKR1B10, TLE3, NEK4, CASTOR1,
ST3GAL1, IL17D, FOXN2, ARMC9, ABTB3, ZNF202, RBP7, RABIF, NELFA, ZC3H11A, CEP164, MRPL42, CRYBB1, SIRT1, FLT1, MAD1L1, GBX2, ERMARD, DMTN, KXD1, CRADD, RPTOR, ENAH, NGRN, GP1BB,
KLHL27, MTCL1, GALR2, NANOG, ATP6V1B2, TMEM131L, PUM1, CPT1A, ELFN1, PYCR2, SFXN5, INHBB, RNF31, UPP2, PGM2, EFNB3, BTBD9, ASTN2, EBI3, PSMD2, B3GNT7, BRD2, NUP205, LMNB1, UGT2A3,
CDC27, DUSP4, FOXN3, KLC1, WDR5, CTNNBIP1, LDLR, FKBP4, CCDC166, SLC75A1, SEC14L1, CDC6, ECHDC2, CALCOCO2, GFUS, ARL4C, TIPARP, VASH1, TENM2, DOK5, PATZ1, SAMD7, RPL14, SKP1, OSM,
UBQLN4, RNF135, CARD14, DYSF, IFT88, SENP2, AUH, ING2, GSR, CDH7, PLCB3, EN2, PRKCB, SEC24A, GDPD4, C6orf120, IKZF3, DYNC1H1, MAP3K5, FGGY, DPP6, ARHGAP45, TEX15, ATF4, ABCD4,
UQCRB, ZC3HAV1L, PSME2, CD63, PRKN, CARM1, ASPDH, ZIC3, PRMT8, PLA2G2C, PCCB, SELENOT, APOM, TMEM185B, PCDHGA7, NOA1, CLIC1, PSRC1, USP27X, TRIM7, UHRF2, LARS1, RGS17, NEGR1, GCM1,
PBX3, MIF, ABCG8, DCAF11, SDK1, ATF6, FAM131A, NRXN2, PECR, EPC1, H2AZ1, CHIC2, MMP11, KANSL1L, CDYL, ZNF839, MBD1, PCDHGC3, NCOA1, MYF5, L3MBTL3, SMOC2, SAT2, LEFTY1, SLC17A9,
ADNP, BMPER, IGFBP7, PLVAP, VEZF1, YES1, EPHB4, ST7, ZNF106, TMEM26, ACAD11, UNK, LIMK2, CDH5, FYB1, OSTC, VCAN, PRKCA, SYT13, BMP7, SPTBN1, NUP93, GRIN2A, NDUFB3, GPA33,
TEFM, RIF1, PTCH1, ARRDC1, KCNK4, NDE1, WDR20, TBCA, MUL1, MBIP, LMX1B, PALM2AKAP2, ZC3HAV1, GALK1, IFT52, KCNH3, TKT, TAT, UBE2H, DCBLD1, HOXB9, RHOT1, FGFR1, SLAIN2, TOMM6,
TBX3, GATAD2B, HYAL1, MAPK4, UNC5CL, DYNLT2, SALL1, PLEKHM3, SPATS2, CLNK, DRC4, COL18A1, EGLN3, EHMT1, ACOT9, ARHGAP26, PLCL2, IGF2BP1, RBM4, ARHGAP15, H3-3B, DENND5B, RBMX, ASB4, NCAM2,
DYNLT1, LHX2, TNK2, SAP30BP, MTF2, LOXL1, PDK4, UBB, SEC11C, ADCK1, SLC35F4, TGFBR3, SPAG9, LRRIQ4, SRRM4, KDM5B, EEIG1, OAS3, MYOF, CNOT10, ADD1, NFE2L1, KIF3A, MAST1, LIF,
CES1, ANGEL1, TEX11, SLC2A2, WWOX, UCK2, TYRO3, FRS3, HNRNPR, STX4, RHOU, OLFM3, OOEP, EYA2, HHEX, NODAL, ADAMTSL4, MAST2, KIF21A, FAM120B, REX1BD, GRIN2C, RBM17, ZBTB43, PCSK6,
DUSP12, FBLIM1, RANBP1, PPM1A, LRPPRC, RALGAPA2, POLR2E, SUPT6H, SLIT3, CIT, GNAS, MFAP5, MSH5, FOXD1, FBXO15, NRDC, SPEN, DIDO1, CDKN2AIP, RNF114, DSCAM, FOXC1, ZNF511, CLHC1, TFEB,
CXXC1, CERS6, ALPI, POR, TSLIG3A, SBF1, RHBG, RAB29, DIS3L, BRI3, ATP8A2, NFKB1, SCARB1, BCAN, CELF2, AFG3L2, CCDC138, CRABP2, SKIL, ACP1, PIK3C3, TNFSF12, ADAM2, GIT2, PHF12,
WFIKKN2, DPM1, SHISAL1, FUS, MRPL33, CLSTN1, CISD1, ASCC1, PLA1A, HAPLN2, CD68, MACROD1, SUMO3, REST, CBX1, PPIA, YIPF2, KANK2, ZYG11A, GRM4, ARHGAP23, PHC1, ECE2, ETS2, ZNF638,
APOD, NKAIN1, CLSTN2, TMEM38B, PRDX5, ASRGL1, PLXNA2, GOT1L1, ZFP36L1, SMIM12, CAMK1D, GBP1, AVPI1, PLEKHA5, TNFSF11, TULP4, TUBGCP2, CCDC86, C1QL2, SYT9, HYAL3, SHH, PRKCD, ZNF623, HMGA2,
NACC1, VPS36, GIP, SOCS2, UNC5C, MRPL24, KIAA0513, TGFA, NUCLEOLIN, STOML1, SRP54, ZNF462, PSMD7, CEP89, LRRCC1, MEI4, UBXN8, WDR11, LY6G6E, PRODH2, CKAP2, CAPN10, BCL9, BNIP3, ASIC2,
PHACTR4, JAK2, TGIF1, RUFY1, RACK1, CLDN4, INSL6, ANO6, DTNB, NSD2, IQGAP1, H2AZ2, RSPO3, ADCY5, PYY, PLSCR1, TRIM72, NAA40, GBF1, FDXR, HOXB8, IL11RA, FAAP24, CHRDL2, GRAP2,
NES, IFRD2, PADI2, MTERF3, TLE4, OGDH, PRRC2A, SPRY4, PLA2G2F, SERTAD2, DHRS7, EEF1D, ASB14, RPN2, TARS2, SEMA5B, CTH, CINP, EIF4G1, ZNF566, PIK3IP1, RPIA, SUSD6, PPP6R3, POLR1E,
EXOC7, BAD, KAZN, FAM209B, PPA1, ZFP64, EPB41L4B, SMPD2, RAB19, GNAI2, SGSM1, REEP3, PA2G4, EEF1AKMT1, ERBB2, STARD13, SLC41A2, COMT, UQCC1, DIAPH1, ARVCF, RYR1, UBXN10, PI4KA, SPIRE1,
DPPA5, RBL1, GLO1, ACP6, IMMP2L, ZDHHC6, STX1B, TCF3, CACNA1D, CYP2C8, HAPSTR1, SPRY2, MAP4K3, TONSL, STK17B, EYA1, TMT1B, TOP1MT, ROR2, PAPPA, ADGRE5, SRRT, ACKR4, ZBTB7A, NUDCD3,
JARID2, CCDC57, KIFC2, DAB1, ST6GALNAC4, FGD1, AGAP1, KIR3DL2, JOSD2, GPAA1, RABEP2, CSNK2B, DYDC2, ARHGAP8, POU5F1, SLC22A23, CHMP3, DAZAP2, RICTOR, PIGL, CSTF2T, MPV17L, ZFP14, SIX4

Set: POU5F1-16518401-MESC-mouse
Study: PMID:16518401
